Gene list: NOP7
Organism: Saccharomyces cerevisiae
Source: YeastEnrichr library PPI Hubs BioGRID 2018
Set type: interaction partners of the named gene

Genes (147):
UBC9 RPL33A HHT2 HOG1 SDA1 RPA135 HRK1 NOP13 CKB2 RRP5 RPL1A MCM6 GLC7 HAS1 ORC3 BUL2 RPL23A RPM2 RPL25 ORC1 MSS1 RIX1 RIX7 RPL17A CMR1
NOP6 MAK16 RPL7A YTM1 RPL8A CBF5 BUD20 YVH1 RPL2A UBP3 MRT4 NOP15 GIS2 RPL4B GCN5 REA1 NIP7 RPL1B RPL3 FRK1 MAK21 DNL4 NOC4 NOP2 SPB1
RRP15 RPC82 PUF3 PDS5 RPL8B RPL24A RLP24 RRF1 ORC2 NOP53 NOP4 RPL11B NSA2 KAP95 RRP1 CKA2 BRX1 RRB1 TIF2 SWD3 ULP2 PWP1 NOP1 SSF1 MAK5
MAM33 NSA1 RDN25-2 SGF73 TRM112 ARX1 RVB1 SOP4 RPP0 MAK11 RPL11A DBP10 RDN25-1 NTE1 RPF1 YGR067C NOP16 RGC1 RPL5 HTA1 DRS1 HSP104 RPL33B RDN58-2 SBP1
SPB4 NOP7 URB1 HHT1 RPF2 RPL16A NOG2 SRP1 BCK1 RPL27A NUG1 SPT5 RPL23B RTK1 MRP35 NAP1 NOG1 RPL30 ALB1 CKA1 TAF5 MMS22 RLP7 RPL2B ELA1
TIF6 UBP10 NUP116 DHH1 RRP17 RPL4A NHP2 NOC3 DSS4 TOM1 LOC1 ERB1 CIC1 RSA4 RRS1 NAF1 NOC2 TIF5 RDN58-1 NOP58 RPL17B EBP2
